# positive regulation of lamellipodium morphogenesis

Organism: Sus scrofa
Source: Gene Ontology annotations
Aspect: biological process
Evidence codes: IEA electronic annotation

Any process that activates or increases the frequency, rate or extent of lamellipodium morphogenesis.

Genes annotated directly (2):
- VIL1 (villin 1): involved in, IEA
- SRC (SRC proto-oncogene, non-receptor tyrosine kinase): involved in, IEA

Identifier: GO:2000394
Parent terms: is a positive regulation of developmental process; is a positive regulation of lamellipodium organization; is a regulation of lamellipodium morphogenesis
Regulates: positively regulates lamellipodium morphogenesis
